# negative regulation of protein ubiquitination

Organism: Sus scrofa
Source: Gene Ontology annotations
Aspect: biological process
Evidence codes: IBA biological aspect of ancestor; IEA electronic annotation; ISS sequence or structural similarity

Any process that stops, prevents, or reduces the frequency, rate or extent of the addition of ubiquitin groups to a protein.

Genes annotated directly (4):
- N4BP1 (NEDD4 binding protein 1): involved in, IBA; IEA
- NXN (nucleoredoxin): involved in, IBA; IEA
- OGT (O-linked N-acetylglucosamine (GlcNAc) transferase): involved in, IEA; ISS
- WNK1 (WNK lysine deficient protein kinase 1): involved in, IEA; ISS

Genes annotated directly: involved in, IEA (26):
ADGRB1, BAG2, BEX3, CAMLG, CDK1, CEP78, CRY1, DNAJA1, GNL3L, GTPBP4, ISG15, IVNS1ABP, MINAR1, PRKCE, PRKCG, PRMT3, SH3RF2, SPOPL, SPRY2, SQSTM1, TNFAIP3, TSPO, U2AF2, UFL1, USP4,
VPS28

Genes annotated directly: involved in, IBA (4):
KLHL40, UBXN1, LOC100519023, SVBP

Further genes annotated to more specific terms (7):
PPIA, TRIM44, STK33, CEP63, MARCHF7, GPS2, PLAA

Identifier: GO:0031397
Synonyms: down regulation of protein ubiquitination; down-regulation of protein ubiquitination; downregulation of protein ubiquitination
Parent terms: is a regulation of protein ubiquitination; is a negative regulation of protein modification by small protein conjugation or removal
Regulates: negatively regulates protein ubiquitination
Child terms with annotated genes: negative regulation of protein polyubiquitination (6); negative regulation of protein autoubiquitination (1)
